Organism: Mus musculus
Source: Gene Ontology annotations
Aspect: cellular component
Evidence codes: IBA biological aspect of ancestor; IEA electronic annotation; ISO sequence orthology; ISS sequence or structural similarity

Genes annotated directly (2):
- Pelo (pelota mRNA surveillance and ribosome rescue factor): part of, ISS; IBA; IEA; ISO
- Hbs1l (Hbs1-like (S. cerevisiae)): part of, ISS; ISO

GO term: Dom34-Hbs1 complex
A protein complex consisting of one subunit known as Dom34 or Pelota that has similarity to translation termination factor eRF1, and another subunit, Hbs1, that is a GTPase with similarity to translation termination factor eRF3. The Dom34-Hbs1 complex has a role in cotranslational mRNA quality control by promoting ribosomal subunit dissociation and peptidyl-tRNA release when translation is stalled, facilitating no-go decay and nonstop decay.
Identifier: GO:1990533
Synonyms: Dom34:Hbs1 complex
Parent terms: is a protein-containing complex
